GO term: histone H3K36me/H3K36me2 demethylase activity
Species: Rattus norvegicus
Database: Gene Ontology annotations
Description: Catalysis of the removal of a methyl group from a di- or a monomethyl-lysine residue at position 36 of the histone H3 protein. This is a dioxygenase reaction that is dependent on Fe(II) and 2-oxoglutarate.
Identifier: GO:0140680
Synonyms: histone H3-di/monomethyl-lysine-36 demethylase activity
Parent terms: is a histone H3K36 demethylase activity
Aspect: molecular function
Evidence codes: IEA electronic annotation; ISO sequence orthology; ISS sequence or structural similarity

Genes annotated directly (3):
- Riox1 (ribosomal oxygenase 1): enables, IEA; ISS; ISO
- Kdm2b (lysine demethylase 2B): enables, IEA; ISO
- Kdm2a (lysine demethylase 2A): enables, IEA; ISO
